optic vesicle morphogenesis
Mus musculus, Gene Ontology annotations

The developmental process pertaining to the formation and shaping of the optic vesicle. This process begins with the specific processes that contribute to the appearance of the vesicle and ends when the vesicle has evaginated. The optic vesicle is the evagination of neurectoderm that precedes formation of the optic cup.

Identifier: GO:0003404
Parent terms: is a embryonic morphogenesis; is a tissue morphogenesis; part of embryonic camera-type eye morphogenesis
Aspect: biological process
Evidence codes: IDA direct assay; IMP mutant phenotype

Genes annotated directly (2):
- Six3 (sine oculis-related homeobox 3): involved in, IDA PMID:11458394
- Tfap2a (transcription factor AP-2, alpha): involved in, IMP PMID:20150232
